Organism: Mus musculus
Source: Enrichr library MGI Mammalian Phenotype Level 4 2024
Set type: genes associated with a phenotype
Resource: http://www.informatics.jax.org/

Genes (10):
- Hey2 (hairy/enhancer-of-split related with YRPW motif 2)
- Egfr (epidermal growth factor receptor)
- Pcnt (pericentrin (kendrin))
- Ctsl (cathepsin L)
- Abcc9 (ATP-binding cassette, sub-family C member 9)
- Plce1 (phospholipase C, epsilon 1)
- Kcnj8 (potassium inwardly-rectifying channel, subfamily J, member 8)
- Idua (iduronidase, alpha-L)
- Galnt1 (polypeptide N-acetylgalactosaminyltransferase 1)
- Adamts19 (ADAM metallopeptidase with thrombospondin type 1 motif 19)

Gene set: Aortic Valve Regurgitation MP:0006047
